Organism: Homo sapiens
Source: DSigDB
Evidence: ChEMBL activity

Targets (3):
- POLB (DNA polymerase beta): Potency 35481.3 nM
- MAPT (microtubule associated protein tau): Potency 25118.9 nM
- RECQL (RecQ like helicase): Potency 31622.8 nM

Compound: COUMESTROL
